Organism: Mus musculus
Source: MSigDB 2026.2.Mm, GO molecular function

Members (6):
Emilin1, Mfap5, Eln, Emilin2, Fbln5, Efemp2

Set: GOMF_EXTRACELLULAR_MATRIX_CONSTITUENT_CONFERRING_ELASTICITY
extracellular matrix constituent conferring elasticity
Exact source: GO:0030023
